HP_POLYURIA
Homo sapiens, MSigDB 2026.2.Hs, Human Phenotype Ontology

Polyuria. An increased rate of urine production. [https://orcid.org/0000-0002-0736-9199]

Exact source: HP:0000103

Members (41):
ABCC8, AQP2, ATP1A1, AVPR2, BBS2, BSND, CASR, CAV1, CILK1, CLCNKA, CLCNKB, CLDN10, CLDN16, CTNS, CYP24A1, FAM20A, FBXO22, HNF1A, IL6, KCNJ1, KCNJ10, KCNJ5, KL, LZTFL1, MAGED2,
NEK8, NPHP1, NPHP3, NPHP4, PAX4, PLVAP, RRAGD, SARS2, SLC12A1, SLC12A3, SLC34A1, SLC41A1, SLC5A2, SON, TMEM67, UMOD
